GO term: cortical microtubule organization
Species: Schizosaccharomyces pombe
Database: Gene Ontology annotations
Description: A process that is carried out at the cellular level which results in the assembly, arrangement of constituent parts, or disassembly of structures formed of microtubules and associated proteins in the cell cortex, i.e. just beneath the plasma membrane of a cell.
Identifier: GO:0043622
Synonyms: cortical microtubule cytoskeleton organization; cortical microtubule organisation
Parent terms: is a cortical cytoskeleton organization; is a cytoplasmic microtubule organization
Aspect: biological process
Evidence codes: IGI genetic interaction

Genes annotated directly (1):
- ask1 (DASH complex subunit Ask1): involved in, IGI with mal3 (happens during mitotic interphase) PMID:20624975
